zinc ion transport
Aspergillus nidulans FGSC A4, Gene Ontology annotations

The directed movement of zinc (Zn II) ions into, out of or within a cell, or between cells, by means of some agent such as a transporter or pore.

Identifier: GO:0006829
Synonyms: zinc II ion transport; zinc transport
Parent terms: is a transition metal ion transport
Child terms with annotated genes: zinc ion transmembrane transport (10)
Aspect: biological process
Evidence codes: IEA electronic annotation

Genes annotated directly (3):
- ANIA_06216 (Mn(2+) transporter ATX2): involved in, IEA
- ANIA_01076 (Zn(2+) transporter ZRG17): involved in, IEA
- ANIA_05347 (metal cation transporter MSC2): involved in, IEA

Further genes annotated to more specific terms (8):
ANIA_01795 zrfD zrfB ANIA_07673 zrfA ANIA_10876 zrfC ANIA_10203
